GO0001968 fibronectin binding
Homo sapiens, miEAA, miRWalk GO mature

microRNAs (79):
hsa-miR-373-3p, hsa-miR-122-5p, hsa-miR-330-3p, hsa-miR-16-5p, hsa-miR-34b-3p, hsa-miR-375-3p, hsa-miR-9-3p, hsa-miR-1-3p, hsa-miR-29b-3p, hsa-miR-133a-3p, hsa-miR-34a-5p, hsa-miR-186-5p, hsa-miR-34b-5p, hsa-let-7a-5p, hsa-miR-132-3p, hsa-miR-134-5p, hsa-miR-30a-5p, hsa-miR-145-5p, hsa-miR-183-5p, hsa-miR-20b-5p, hsa-miR-93-5p, hsa-miR-140-5p, hsa-miR-520h, hsa-miR-204-5p, hsa-miR-15b-5p,
hsa-miR-30c-5p, hsa-miR-126-3p, hsa-miR-26a-5p, hsa-miR-150-5p, hsa-miR-147a, hsa-miR-200b-3p, hsa-miR-195-5p, hsa-miR-302d-3p, hsa-miR-378a-3p, hsa-miR-98-5p, hsa-miR-21-5p, hsa-miR-424-5p, hsa-miR-15a-5p, hsa-miR-215-5p, hsa-miR-18a-5p, hsa-miR-218-5p, hsa-miR-155-5p, hsa-miR-20a-5p, hsa-miR-383-5p, hsa-let-7b-5p, hsa-miR-372-3p, hsa-miR-874-3p, hsa-miR-19a-3p, hsa-miR-106b-5p, hsa-miR-335-5p,
hsa-miR-503-5p, hsa-miR-520g-3p, hsa-miR-192-5p, hsa-miR-191-5p, hsa-miR-361-5p, hsa-miR-30a-3p, hsa-miR-200c-3p, hsa-miR-29c-3p, hsa-miR-17-5p, hsa-miR-106a-5p, hsa-miR-205-5p, hsa-miR-9-5p, hsa-miR-92a-3p, hsa-miR-125b-5p, hsa-miR-331-3p, hsa-miR-26b-5p, hsa-miR-124-3p, hsa-miR-504-5p, hsa-miR-769-5p, hsa-miR-338-3p, hsa-miR-19b-3p, hsa-miR-451a, hsa-miR-148b-3p, hsa-miR-125a-5p, hsa-miR-29a-3p,
hsa-miR-25-3p, hsa-miR-101-3p, hsa-miR-107, hsa-let-7d-5p
